Elevated expression in parathyroid gland (tissue)
Homo sapiens, Human Protein Atlas

Genes (201):
- AAK1: (tissue enhanced, 83.6 nTPM)
- ABTB3: (tissue enhanced, 94.3 nTPM)
- ACSL3: (tissue enhanced, 161.9 nTPM)
- ACTR3C: (tissue enhanced, 53.3 nTPM)
- ADAM23: (tissue enhanced, 77.8 nTPM)
- ADTRP: (tissue enhanced, 87.2 nTPM)
- AFAP1L2: (tissue enhanced, 64.6 nTPM)
- AGBL5: (group enriched, 46.9 nTPM)
- ALCAM: (tissue enriched, 412.8 nTPM)
- ANKRD45: (tissue enhanced, 8.7 nTPM)
- ANO5: (group enriched, 16.2 nTPM)
- AP3B2: (group enriched, 12.0 nTPM)
- ARFGEF2: (tissue enhanced, 76.7 nTPM)
- ARG2: (tissue enhanced, 206.5 nTPM)
- ARSK: (tissue enhanced, 18.0 nTPM)
- ATP13A4: (tissue enhanced, 54.9 nTPM)
- ATP1A1: (tissue enhanced, 1394.0 nTPM)
- ATP6AP2: (tissue enriched, 719.4 nTPM)
- BSPRY (B-box and SPRY domain containing): (tissue enriched, 420.6 nTPM)
- C22orf31: (group enriched, 2.9 nTPM)
- C8orf34: (tissue enhanced, 6.9 nTPM)
- CA8: (tissue enhanced, 37.8 nTPM)
- CALCA: (group enriched, 167.3 nTPM)
- CASR: (tissue enriched, 615.6 nTPM)
- CCDC86: (tissue enriched, 355.2 nTPM)
- CCNA1: (tissue enhanced, 20.9 nTPM)
- CD109: (tissue enriched, 310.7 nTPM)
- CD226: (group enriched, 58.7 nTPM)
- CD4: (tissue enhanced, 163.6 nTPM)
- CDH1: (tissue enhanced, 186.0 nTPM)
- CEMIP2: (tissue enhanced, 87.0 nTPM)
- CHGA: (tissue enriched, 6179.1 nTPM)
- CHRFAM7A: (tissue enhanced, 5.3 nTPM)
- CISD1: (tissue enhanced, 77.4 nTPM)
- CLEC2L: (tissue enhanced, 13.3 nTPM)
- CNNM2: (tissue enhanced, 29.6 nTPM)
- CNTN4: (tissue enhanced, 21.2 nTPM)
- COG2: (tissue enhanced, 66.9 nTPM)
- COL6A6: (tissue enriched, 98.9 nTPM)
- DMRT2: (group enriched, 39.1 nTPM)
- DMRT3: (tissue enhanced, 25.3 nTPM)
- DNAH11: (tissue enriched, 66.9 nTPM)
- DNAH2: (group enriched, 9.9 nTPM)
- DOK6: (tissue enhanced, 11.7 nTPM)
- DOP1B: (tissue enhanced, 24.1 nTPM)
- DPP4: (tissue enhanced, 146.6 nTPM)
- DSG2: (tissue enhanced, 148.5 nTPM)
- EFCAB14: (tissue enhanced, 150.0 nTPM)
- EI24: (tissue enhanced, 434.6 nTPM)
- EMILIN2: (tissue enhanced, 71.6 nTPM)
- EPHA1: (group enriched, 194.2 nTPM)
- EPHA7: (tissue enriched, 65.8 nTPM)
- ERMP1: (tissue enhanced, 20.9 nTPM)
- ERVMER34-1: (tissue enhanced, 12.1 nTPM)
- ESRRG: (tissue enhanced, 43.5 nTPM)
- EYA1: (tissue enhanced, 22.3 nTPM)
- F8A2: (tissue enhanced, 8.3 nTPM)
- FAIM2: (tissue enhanced, 91.9 nTPM)
- FAXDC2: (tissue enhanced, 286.7 nTPM)
- FCHSD1: (tissue enhanced, 47.7 nTPM)
- FHDC1: (tissue enhanced, 16.5 nTPM)
- FIBCD1: (group enriched, 11.8 nTPM)
- FIRRM: (tissue enhanced, 12.7 nTPM)
- FMN2: (tissue enhanced, 18.5 nTPM)
- FOXL2NB: (tissue enhanced, 30.7 nTPM)
- FRMPD4: (group enriched, 9.6 nTPM)
- FUCA2: (tissue enhanced, 155.6 nTPM)
- GAD1: (group enriched, 43.4 nTPM)
- GAREM2: (group enriched, 21.5 nTPM)
- GATA3: (tissue enhanced, 111.9 nTPM)
- GCM2: (tissue enriched, 247.4 nTPM)
- GCNT1: (group enriched, 79.0 nTPM)
- GJA3: (tissue enhanced, 3.8 nTPM)
- GLRB: (tissue enhanced, 31.1 nTPM)
- GPR160: (tissue enhanced, 203.7 nTPM)
- GPR32: (tissue enriched, 54.6 nTPM)
- GRIP1: (tissue enhanced, 15.4 nTPM)
- GRM7: (tissue enhanced, 4.0 nTPM)
- HCAR1: (group enriched, 37.9 nTPM)
- HMGXB3: (tissue enriched, 110.1 nTPM)
- HTR7: (group enriched, 12.3 nTPM)
- ICE2 (interactor of little elongation complex ELL subunit 2): (tissue enhanced, 32.5 nTPM)
- ID2: (tissue enhanced, 1136.9 nTPM)
- IGDCC3: (tissue enhanced, 4.8 nTPM)
- ILDR1: (tissue enhanced, 14.7 nTPM)
- INPP5J: (tissue enhanced, 115.7 nTPM)
- INSC: (tissue enriched, 23.8 nTPM)
- KANSL1L: (tissue enriched, 187.0 nTPM)
- KCNIP3: (tissue enhanced, 25.1 nTPM)
- KCNJ16: (group enriched, 251.5 nTPM)
- KCNJ2: (tissue enhanced, 33.9 nTPM)
- KCNK13: (tissue enhanced, 5.7 nTPM)
- KIAA1549L: (group enriched, 30.9 nTPM)
- KIF13B: (tissue enriched, 152.0 nTPM)
- KL: (group enriched, 127.3 nTPM)
- KLHDC7B: (tissue enhanced, 12.8 nTPM)
- LGI2: (tissue enriched, 120.3 nTPM)
- LRFN5 (leucine rich repeat and fibronectin type III domain containing 5): (tissue enhanced, 10.5 nTPM)
- LRP2: (tissue enhanced, 42.1 nTPM)
- LZTS1: (group enriched, 51.0 nTPM)
- MAFB (MAF bZIP transcription factor B): (tissue enhanced, 256.8 nTPM)
- MAP9: (tissue enhanced, 31.9 nTPM)
- MAPK4: (tissue enhanced, 47.9 nTPM)
- MCIDAS: (tissue enhanced, 2.6 nTPM)
- MCOLN3: (group enriched, 33.2 nTPM)
- MSX2 (msh homeobox 2): (tissue enhanced, 24.2 nTPM)
- MYO3B: (tissue enhanced, 8.3 nTPM)
- MYO5A: (tissue enhanced, 36.7 nTPM)
- NCKIPSD: (tissue enhanced, 114.5 nTPM)
- NCR3LG1: (tissue enhanced, 7.0 nTPM)
- NLRP5: (group enriched, 21.1 nTPM)
- NPM2: (tissue enhanced, 36.9 nTPM)
- ODAD3: (tissue enhanced, 9.2 nTPM)
- OPCML: (group enriched, 9.7 nTPM)
- OR7A5: (tissue enhanced, 6.6 nTPM)
- OR7C1: (tissue enhanced, 6.4 nTPM)
- PAX1 (paired box 1): (tissue enriched, 152.5 nTPM)
- PAX9: (tissue enhanced, 40.5 nTPM)
- PBX3: (tissue enhanced, 144.0 nTPM)
- PCDHA11: (tissue enhanced, 2.5 nTPM)
- PCDHA13: (tissue enhanced, 3.3 nTPM)
- PCDHAC1: (tissue enriched, 28.0 nTPM)
- PCDHAC2: (tissue enriched, 40.4 nTPM)
- PCDHGB5: (tissue enhanced, 18.4 nTPM)
- PDE11A: (tissue enhanced, 9.7 nTPM)
- PDGFC: (tissue enhanced, 19.1 nTPM)
- PEX5L: (tissue enhanced, 28.4 nTPM)
- PHKA1: (group enriched, 30.1 nTPM)
- PLA1A: (tissue enhanced, 62.0 nTPM)
- PLA2G4A (phospholipase A2 group IVA): (tissue enhanced, 82.0 nTPM)
- PLAT: (tissue enhanced, 231.2 nTPM)
- PLEKHD1: (tissue enhanced, 5.6 nTPM)
- PPM1H: (tissue enhanced, 39.8 nTPM)
- PRLR (prolactin receptor): (tissue enhanced, 77.7 nTPM)
- PRPS2: (tissue enhanced, 171.4 nTPM)
- PRRG2: (tissue enhanced, 26.6 nTPM)
- PRRT3: (group enriched, 14.3 nTPM)
- PSG4: (group enriched, 52.3 nTPM)
- PTCH2 (patched 2): (tissue enhanced, 55.6 nTPM)
- PTH: (tissue enriched, 47154.2 nTPM)
- PTHLH (parathyroid hormone like hormone): (tissue enhanced, 21.4 nTPM)
- PTN: (tissue enhanced, 366.1 nTPM)
- PTPRD: (tissue enhanced, 17.4 nTPM)
- PVALB: (tissue enhanced, 1992.9 nTPM)
- PYGO1: (tissue enhanced, 12.4 nTPM)
- RAB6C: (tissue enhanced, 3.4 nTPM)
- RAB6D: (group enriched, 6.6 nTPM)
- RALB: (tissue enriched, 315.6 nTPM)
- RAPGEF5: (group enriched, 364.8 nTPM)
- RASAL1: (tissue enhanced, 56.1 nTPM)
- RCAN1: (tissue enhanced, 426.0 nTPM)
- RELL2: (tissue enhanced, 15.2 nTPM)
- RET: (tissue enhanced, 18.7 nTPM)
- RGL3: (tissue enhanced, 43.1 nTPM)
- RIMBP2: (tissue enhanced, 21.3 nTPM)
- RLN3: (tissue enhanced, 1.5 nTPM)
- RNF180: (tissue enhanced, 23.8 nTPM)
- RNF217: (tissue enhanced, 39.0 nTPM)
- ROR1: (tissue enhanced, 23.1 nTPM)
- SCPEP1: (tissue enhanced, 283.0 nTPM)
- SEC14L6: (tissue enhanced, 19.7 nTPM)
- SFXN2: (tissue enhanced, 11.9 nTPM)
- SGK1: (tissue enhanced, 946.1 nTPM)
- SIX1: (tissue enhanced, 45.0 nTPM)
- SIX4: (group enriched, 14.2 nTPM)
- SLC17A5: (tissue enriched, 292.0 nTPM)
- SLC2A13: (tissue enhanced, 21.3 nTPM)
- SLC31A2: (tissue enhanced, 535.8 nTPM)
- SLC36A1: (tissue enhanced, 97.0 nTPM)
- SLC4A5: (group enriched, 11.5 nTPM)
- SLC71A1: (tissue enhanced, 123.7 nTPM)
- SLC7A2: (tissue enhanced, 210.8 nTPM)
- SLC7A8: (tissue enhanced, 310.6 nTPM)
- SPOCK3: (tissue enhanced, 164.7 nTPM)
- SSC4D: (tissue enhanced, 6.6 nTPM)
- ST8SIA5: (group enriched, 5.8 nTPM)
- STEAP3: (tissue enhanced, 74.2 nTPM)
- STT3A: (tissue enhanced, 368.8 nTPM)
- STXBP5: (tissue enhanced, 35.8 nTPM)
- SV2A (synaptic vesicle glycoprotein 2A): (tissue enhanced, 45.5 nTPM)
- SYCP2L: (tissue enriched, 64.6 nTPM)
- SYK: (tissue enhanced, 82.3 nTPM)
- SYT12: (group enriched, 60.1 nTPM)
- SYT17: (tissue enhanced, 23.8 nTPM)
- TANC2: (tissue enhanced, 26.5 nTPM)
- TBXT: (group enriched, 2.4 nTPM)
- TDRD9: (group enriched, 26.2 nTPM)
- TDRKH: (tissue enhanced, 28.3 nTPM)
- TENM4: (tissue enhanced, 13.1 nTPM)
- TINF2: (tissue enriched, 219.4 nTPM)
- TMC3: (tissue enriched, 78.6 nTPM)
- TMEM116: (tissue enhanced, 56.0 nTPM)
- TMEM178B: (tissue enhanced, 11.2 nTPM)
- TMEM184C: (tissue enriched, 123.8 nTPM)
- TMEM37: (tissue enhanced, 117.1 nTPM)
- TRIM50: (group enriched, 31.1 nTPM)
- TRPM7: (tissue enriched, 102.5 nTPM)
- VDR: (tissue enriched, 221.9 nTPM)
- WDR31: (tissue enhanced, 10.4 nTPM)
- WNT8B: (tissue enhanced, 1.1 nTPM)
- WNT9B: (tissue enhanced, 13.2 nTPM)
